glyoxylate oxidase activity
Homo sapiens, Gene Ontology annotations

Catalysis of the reaction: glyoxylate + H2O + O2 = H2O2 + H+ + oxalate.

Identifier: GO:0047969
Parent terms: is a oxidoreductase activity, acting on the aldehyde or oxo group of donors, oxygen as acceptor
Aspect: molecular function
Evidence codes: IDA direct assay; IEA electronic annotation

Genes annotated directly (1):
- HAO1 (hydroxyacid oxidase 1): enables, IDA PMID:10777549; IDA PMID:17669354; IEA
